neurodegeneration, childhood-onset, stress-induced, with variable ataxia and seizures
Homo sapiens, GenCC gene-disease validity submissions

Identifier: MONDO:0100095

Genes (1):
- ADPRS (ADP-ribosylserine hydrolase): strong (autosomal recessive, Labcorp Genetics (formerly Invitae)) PMID:28333917 PMID:30100084; strong (autosomal recessive, G2P) PMID:30388405 PMID:30401461; strong (autosomal recessive, PanelApp Australia) PMID:30100084 PMID:30401461; supportive (autosomal recessive, Orphanet) PMID:30100084
